Organism: Sus scrofa
Source: Gene Ontology annotations
Aspect: molecular function
Evidence codes: IBA biological aspect of ancestor; IEA electronic annotation; IMP mutant phenotype; ISS sequence or structural similarity

Genes annotated directly (3):
- IGF1: enables, ISS
- IGF2: enables, IBA
- INS (insulin): enables, IMP (occurs in mammary gland) PMID:2967174; IEA

Genes annotated directly: enables, IEA (6):
- ARRB1 (arrestin beta 1)
- CREG1 (cellular repressor of E1A stimulated genes 1)
- IRS1 (insulin receptor substrate 1)
- PIK3R1 (phosphoinositide-3-kinase regulatory subunit 1)
- SHC1 (SHC adaptor protein 1)
- SOCS2 (suppressor of cytokine signaling 2)

GO term: insulin-like growth factor receptor binding
Binding to an insulin-like growth factor receptor.
Identifier: GO:0005159
Synonyms: IGF receptor binding
Parent terms: is a signaling receptor binding
